Organism: Homo sapiens
Source: Harmonizome dataset COSMIC Cell Line Gene CNV Profiles
Set type: cell line
Association: gene-cell line associations by copy number variation of gene across cell lines
Measurement: copy number variation by microarray

High copy number (44):
FAM169BP, RBM27, PRELID2, FMN2, RPS7P5, GRXCR2, SH3RF2, PLAC8L1, LARS1, LOC100130849, DKFZp434L192, GUSBP10, LOC650226, MIR4283-1, CCT6A, SNORA15, SUMF2, PHKG1, NUPR2, CHCHD2, PSPH, ZNF713, MRPS17, NIPSNAP2, SEPTIN14,
SNORA22, VSTM2A, VOPP1, SEC61G, LANCL2, EGFR-AS1, EGFR, HAS2, HAS2-AS1, MIR1206, ZNF479, MIR1208, MIR1205, MIR1207, LINC02912, CCAT1, POU5F1B, MIR1204, PVT1

Low copy number (18):
MAMLD1, EPHA2, MTM1, CADM1, LINC00900, KIAA0825, ME2, CSMD1, ELAC1, HLA-H, HLA-J, SMAD4, CCSER1, GSTT1, LOC391322, GSTTP2, CNTNAP3B, HCG4B

Gene set: KYSE-450
disease: carcinoma, squamous cell (Cell Line Ontology, CLO_0007134)
